# Laryngomalacia

Organism: Homo sapiens
Source: Enrichr library Rare Diseases AutoRIF Gene Lists
Set type: genes associated with a disease
Resource: https://amp.pharm.mssm.edu/geneshot/

Genes (60):
PAH NSD1 ORC1 SRY AGA BCR MAL SCN4A ERCC8 FGFR2 SOX10 MOS CHD7 VPS13B CHAT ORC6 TRPV4 ZNF385A POMGNT1 CLTC NAV1 SMPD1 CDC6 KAT6B LMNA
REN RAF1 ORC4 TEF SCT EPG5 CHIA ZNF385B SOX9 MPZ CDT1 SMYD3 ZMPSTE24 MAP2K2 EFNB2 KRAS NRAS LTB LARS1 SRI ADA SOS1 GAL HOXD1 GAN
MTOR SHOC2 PTPN11 EYA1 TST IGF1 LUM NPS ATR VCP
